SRD1 (Srd1p)
Saccharomyces cerevisiae, TFLink, small- and large-scale evidence

Targets (49):
BFA1, CFD1, CLG1, COY1, DNL4, ECM29, GAL1, GLE1, GUS1, HOS2, IGD1, IRC3, ISD11, KRE2, MMS4, MNE1, MNN10, MRPL9, MRPS35, MRX10, NOT5, NPR2, NUS1, OCA4, OCT1,
PET111, PEX32, PEX5, PMA2, PML39, POL3, POP7, PRP3, PSD2, RHO4, RIF2, RIM1, RIM101, RIX7, RPL31A, SCO2, SLH1, SPO1, SWD1, TFB2, TRM732, UTP21, VIK1, YPT6
